Gene list: skeletal muscle myosin thick filament assembly (GO:0030241)
Species: Danio rerio
Database: FishEnrichr library GO Biological Process 2018
Set type: genes annotated to a Gene Ontology biological process

Genes (24):
alpk3a hmcn2 hsp90aa1 igfn1 mef2ca mef2d mybpc1 mybpc2a mybpc2b mybpc3 mybpha mybphb mylka mylkb myom1a myom1b myom2a myom2b myom3 obsl1a obsl1b smyd1a smyd1b ttn.2
